# apoptin

Organism: Homo sapiens
Source: Harmonizome dataset GeneRIF Biological Term Annotations
Set type: biological term
Association: gene-biological term associations from literature-supported statements describing functions of genes
Measurement: association by literature curation

Genes (11):
BIRC5 CDK1 CRKL HSPA8 HSPA9 IFT57 NEWENTRY NMI PML PTPA RYBP
